Set: GOMF_CAMP_DEPENDENT_PROTEIN_KINASE_REGULATOR_ACTIVITY
Species: Homo sapiens
Database: MSigDB 2026.2.Hs, GO molecular function
Description: cAMP-dependent protein kinase regulator activity
Exact source: GO:0008603

Members (13):
PKIA, RAB13, PRKAR1B, PRKAR2A, PRKAR2B, CXCL10, PRKAG2, PPP1R1B, PJA2, PRKAG1, PRKAR1A, PKIG, PKIB
